Organism: Xenopus laevis
Source: Gene Ontology annotations
Aspect: molecular function
Evidence codes: IEA electronic annotation

Genes annotated directly (2):
- acadsb.L (acyl-CoA dehydrogenase short/branched chain L homeolog): enables, IEA
- acad8.L (acyl-CoA dehydrogenase family member 8 L homeolog): enables, IEA

GO term: short-chain 2-methyl fatty acyl-CoA dehydrogenase activity
Catalysis of the reaction: Catalysis of the reaction: a short-chain 2-methyl fatty acyl-CoA + H+ + oxidized [electron-transfer flavoprotein] = a short-chain (2E)-2-methyl-2-enoyl-CoA + reduced [electron-transfer flavoprotein].
Identifier: GO:0003853
Parent terms: is a short-chain fatty acyl-CoA dehydrogenase activity
